Organism: Mus musculus
Source: Gene Ontology annotations
Aspect: molecular function
Evidence codes: ISO sequence orthology

Genes annotated directly (1):
- Psap (prosaposin): enables, ISO

GO term: ganglioside GP1c binding
Binding to ganglioside GP1c.
Identifier: GO:1905577
Parent terms: is a carboxylic acid binding; is a ganglioside binding
